# ZNF383 (zinc finger protein 383)

Organism: Homo sapiens
Source: ChEA3 tissue library, cervix
Content: genes co-expressed with the factor in samples of this tissue

Co-expressed genes (300):
C2orf92, FER1L5, CTD-3088G3.8, CA5B, SLC25A34, SPN, ZNF765, ADCY2, ZNF345, ZNF969P, CROCCP3, CTD-2554C21.2, ZNF793, KCNE3, ZNF470, CHST12, RP11-226E21.4, YIPF4, CR1, PREX2, RP11-568K15.1, RSU1P2, ZNF761, SCIMP, GTF2IP12,
DFFB, ACSM3, ZNF429, LRRD1, GALNT16, CCDC32, ANXA2R, ZNF788P, ITIH5, IKZF3, ERCC4, OPRD1, FGD5, KCNB1, ABRAXAS1, ZNF611, CCDC30, SLC34A2, ZNF785, NMNAT1, KIF27, ZNF839, SYP, FRRS1L, ZNF583,
PDXDC2P, DLEC1, ZNF573, DNAI4, MRPS31P5, ZNF154, MKNK1, TANGO2, ZNF529, RUNDC3A, UBE2Q2P2, GBGT1, CFAP91, A1BG, ING5, BMS1P17, AC007040.11, ZNF774, BCLAF3, ARSD, SIAH1, GCC2, ACYP2, PGM5P2, ZNF519,
HAPSTR1, RP11-586D19.1, FAM153A, SSTR2, ZNF490, MALRD1, INMT, SEPTIN7P2, ZNF273, CCDC192, AC005154.7, FAR2, ZNF208, ADRA1A, LASP1NB, FAM221A, ELN, TPTE2P2, SIGLEC10, SMIM26, MYOZ3, MPEG1, PRKAB1, ZNF19, CHST6,
UHRF2P1, CHFR, PLEKHM3, DGCR5, RPH3AL, GLB1L3, RP11-849H4.2, CD34, ZC3H6, NICN1, CPAMD8, MCPH1, TSLIG3C, IPO5P1, GTF2IP7, BAZ2B, SLC71A3P, IQANK1, CATSPERB, RASGRP1, SERHL2, DMAC2L, ZNF674, USHBP1, TIAM2,
ZNF766, RPL23AP87, ZNF385C, FBXO27, IYD, ANXA4, TCF23, BEND7, IFT38, ASRGL1, VXN, ZNF264, ST3GAL2, LINC00674, GEMIN6, HINFP, FRG1HP, NUDT7, LRCH3, COQ10A, TECPR2, GTF2IRD2, SUGT1, SMIM8, ZNF554,
PDZK1, RORA, FAM153CP, ZSCAN5A, GABPB2, KLRD1, ZNF829, DDX25, LRRC37A3, TSPAN10, SAR1B, PARGP1, PLA2G15, ZNF677, ZNF713, ATP6V0D2, CHMP4A, RP11-212D3.2, DUSP19, ACSL6, WTIP, PRSS3P2, EPC1, ZNF552, ZNF875,
SASH3, MDM2, OR2A25, ACOT11, PGCKA1, AAMDC, CNKSR3, SPPL2A, PRSS3P3, ORAI2, TTC7B, TRAC, PAPLN, TMEM231, ASPA, MAGI2, RP11-252A24.2, RPSAP35, DCDC1, CH17-472G23.2, NAIP, RBM4B, RP11-274B21.12, RAB21, AC008132.13,
MED28P8, RP11-502F1.2, OR5B10P, MAP3K1, AP4S1, DIPK2B, CCDC157, ZNF506, SLCO5A1, ZNF567, CNN1, OR2AT1P, XKR4, ZNF737, HYCC2, ALG11, ZNF891, IGKV1-35, ZC3H12D, LCE3A, WNT2B, FAM161B, ZNF382, OR8B8, SMIM31,
MITD1, RASGRP3, IGHVII-30-43, ATP2C2, MEF2C, SIRPB2, WHAMMP3, HLA-L, C12orf60, KCNA7, LINC00680, RHBDL2, HOATZ, PDE6A, HMBOX1, RP11-52B19.10, B3GALT1, IRAK3, XKR5, ZNF430, SRARP, CTC-352P4.1, OR5BC1P, RP11-815I9.3, LRRC74BNL,
PPM1K, MACROD2, ZNF566, NSUN6, ADAP2, VN1R40P, ABHD1, ZNF26, HELB, CFAP92, ZNF43, ATP1A4, ZC3H12B, PAAF1, RP13-644M16.4, TMEM191C, ANKRD44, RPL21P109, C3orf86P, ZNF605, ITGAL, NIBAN3, OR5H6, FHAD1, AFF3,
IFNG, ZNF101, POLR1HASP, FAM153B, TPTE2P6, CTC-312O10.2, CPT2, SAG, ZNF536, KCNJ6, ZNF778, BEAN1, PIGL, RP11-74M13.6, NOTCH2NLA, PAIP2, ALOX12P2, ZNF141, F2RL3, TMSB15B, KRT23, MED28, ZNF283, ZC3H10, SLFN12L
